ICD10:D83
Homo sapiens, DISEASES (Jensen lab), knowledge channel; confidence from 1 to 5

Genes annotated directly: confidence 5, MedlinePlus (13):
- IL21 (interleukin 21)
- CR2 (complement C3d receptor 2)
- PRKCD (protein kinase C delta)
- TNFRSF13B (TNF receptor superfamily member 13B)
- TNFRSF13C (TNF receptor superfamily member 13C)
- LRBA (LPS responsive beige-like anchor protein)
- MS4A1 (membrane spanning 4-domains A1)
- NFKB1 (nuclear factor kappa B subunit 1)
- NFKB2 (nuclear factor kappa B subunit 2)
- CD81 (CD81 molecule)
- IKZF1 (IKAROS family zinc finger 1)
- ICOS (inducible T cell costimulator)
- CD19 (CD19 molecule)
